Organism: Gallus gallus
Source: Gene Ontology annotations
Aspect: molecular function
Evidence codes: IEA electronic annotation

Genes annotated directly: enables, IEA (12):
LOC100858386, MAPK10, MAPK11, MAPK12, MAPK13, MAPK14, MAPK15, MAPK3, MAPK4, MAPK8, MAPK9, NLK

GO term: MAP kinase activity
Catalysis of the reaction: protein + ATP = protein phosphate + ADP. This reaction is the phosphorylation of proteins. Mitogen-activated protein kinase; a family of protein kinases that perform a crucial step in relaying signals from the plasma membrane to the nucleus. They are activated by a wide range of proliferation- or differentiation-inducing signals; activation is strong with agonists such as polypeptide growth factors and tumor-promoting phorbol esters, but weak (in most cell backgrounds) by stress stimuli.
Identifier: GO:0004707
Synonyms: ERK1; mitogen activated kinase activity
Parent terms: is a protein serine/threonine kinase activity
Child terms with annotated genes: JUN kinase activity (3)
